Organism: Mus musculus
Source: Enrichr library ENCODE TF ChIP-seq 2015
Set type: target genes near binding peaks of a transcription factor in ChIP experiments
Resource: http://genome.ucsc.edu/ENCODE/downloads.html

Genes (3163):
1110002L01Rik 1110065P20Rik 1300002E11Rik 1500015L24Rik 1600029O15Rik 1700003F12Rik 1700007L15Rik 1700008J07Rik 1700012D01Rik 1700012I11Rik 1700013G24Rik 1700018L02Rik 1700027J07Rik 1700034H15Rik 1700034P13Rik 1700037C18Rik 1700056E22Rik 1700065J18Rik 1700066M21Rik 1700067K01Rik 1700081H04Rik 1700096K18Rik 1700102H20Rik 1700113H08Rik 1700120C14Rik
1700125G22Rik 1810008I18Rik 1810010H24Rik 1810019D21Rik 1810021B22Rik 1810062G17Rik 2010003K11Rik 2010109A12Rik 2210409D07Rik 2210416O15Rik 2310010J17Rik 2310011J03Rik 2310015A10Rik 2310034G01Rik 2310043L19Rik 2310043O21Rik 2510039O18Rik 2610206C17Rik 2700070H01Rik 2810021J22Rik 2810025M15Rik 2810433D01Rik 2900026A02Rik 3110009E18Rik 3110040N11Rik
4632415L05Rik 4632428C04Rik 4732491K20Rik 4831440E17Rik 4833417C18Rik 4833418N02Rik 4833422C13Rik 4921504E06Rik 4921524J17Rik 4921531C22Rik 4930405A21Rik 4930417O13Rik 4930426L09Rik 4930429B21Rik 4930447K03Rik 4930467K11Rik 4930509E16Rik 4930539J05Rik 4930545H06Rik 4930577N17Rik 4930578M01Rik 4930593A02Rik 4932412D23Rik 4932441J04Rik 4933400C23Rik
4933406C10Rik 4933406I18Rik 4933421O10Rik 4933430H16Rik 4933431E20Rik 5031425E22Rik 5031439G07Rik 5430402O13Rik 5730455P16Rik 5830454E08Rik 6030468B19Rik 6230400D17Rik 6430548M08Rik 6430550D23Rik 8030423F21Rik 8430423G03Rik 8430429K09Rik 9030612E09Rik 9230116N13Rik 9330159F19Rik 9430014N10Rik A130010J15Rik A230028O05Rik A430033K04Rik A430090L17Rik
A4galt A630066F11Rik A730056A06Rik A830052D11Rik A930001C03Rik A930003A15Rik A930005H10Rik A930012L18Rik A930015D03Rik A930018P22Rik Aacs Aagab Aamdc Abca2 Abca8b Abcb4 Abcb6 Abcc1 Abcc9 Abcg2 Abhd1 Abhd10 Abhd13 Abi1 Ablim2
Abracl Abtb2 Acad10 Acad11 Acad12 Acap2 Acat1 Acbd3 Aco1 Aco2 Acot11 Acot12 Acot7 Acsl1 Acsl3 Acsl4 Acss3 Acta1 Acta2 Actc1 Actc1dt Actn3 Actn4 Actr3 Adam15
Adamts17 Adamts1 Adamts6 Adamts7 Adamtsl2 Adamtsl3 Adamtsl5 Adap1 Adap2 Adcy8 Adgre5 Adgrg2 Adgrg3 Adgrl1 Adi1 Adipor1 Ado Adora2b Adpgk Adprhl1 Adrb2 Adrm1 Adsl ADSS Afap1l1
Afdn Aff1 Aff4 Afg1l Afg3l1 Aftph Agap1 Agap3 Agbl3 Agl Agpat5 Agtrap Ahi1 Ahnak Ahr Ahsa2 AI314180 AI467606 AI597479 AI837181 Aif1l Ak3 Ak5 Akap10 Akap13
Akap9 Akirin1 Akna Aknad1 Akr1b1 Akt2 Alcam Aldh3b1 Aldh3b2 Aldh3b3 Aldh4a1 Aldoa Alg3 Alg5 Alg6 Alkbh3os1 Alms1 Alpk3 Alpl Altre Amdhd1 Ammecr1l Amotl2 Ampd2 Amz2
Anapc13 Anapc2 Anapc4 Anapc5 Angpt1 Angptl2 Angptl4 Ankef1 Ankhd1 Ankle2 Ankrd1 Ankrd2 Ankrd23 Ankrd28 Ankrd40 Ankrd44 Ankrd46 Ankrd50 Ankrd9 Ano10 Ano6 Antxr2 Anxa4 Anxa5 Anxa6
Anxa9 Ap1ar Ap1g1 Ap1m1 Ap4s1 Ap5b1 Ap5m1 Ap5s1 Apba1 Apbb1 Apbb2 Hap1 Apobec2 Appl1 Ar Arap2 Arb2a Areg Arf3 Arfgef2 Arfip1 Arglu1 Arhgap17 Arhgap18 Arhgap23
Arhgap24 Arhgap35 Arhgap39 Arhgdia Arhgdib Arhgdig Arhgef10l Arhgef2 Arhgef28 Arhgef37 Arhgef4 Arhgef9 Arid1b Arid5a Ark2n Arl14epl Arl4a Arl4c Arl5a Arl6ip5 Armc6 Armc8 Armcx1 Armcx2 Arnt
Arrb2 Arrdc1 Arsb Arsj Art1 Dok1 Arv1 Arvcf Asah1 Asap2 Asb10 Asb16 Asb2 Asb5 Asb7 Ascc2 Ascc3 Ascl5 Asf1b Asic4 Asph Ass1 Asxl1 Asxl2 Atcayos
Atf1 Atf3 Atf4 Atf7ip Atg13 Atg16l2 Atg3 Atg4c Atg9b Atl1 Atm Atmin Atp10d Atp11b Atp13a3 Atp1a1 Atp1a2 Atp1b2 Atp23 Atp2a1 Atp2b1 Atp5mc2 Atp5me Atp6v0b Atp6v0d1
Atp6v1a Atp6v1c1 Atp6v1f Atp6v1g2 Atp6v1h Atp9b Atpaf1 Atpaf2 Atxn1 Atxn2 Atxn7l3 AU019823 AU021063 AU040320 AU041133 Auh Aup1 Aurka Avl9 Avpi1 Avpr1a AW011738 AW549877 Azi2 Azin1
B230219D22Rik B230319C09Rik B3galnt1 B3galt4 B3GNT1 B3gnt9 B4galnt1 B4galt7 Baalc Bacc1 Bach1 Bach2 Bag2 Baiap2 Baiap2l1 Baz2a Bbln BC002163 BC005624 BC024978 BC029214 BC029722 BC037704 Bcap29 Bcar1
Bcar3 Bcat2 Bccip Bcl2 Bcl2l11 Bcl2l13 Bcl6 Bcl6b Bcl7a Bcl7b Bcl7c Becn1 Bet1 Bet1l Bex1 Bgn Bhlhe41 Bicd1 Bicdl2 Bin1 Bin2 Birc5 Bloc1s1 Bltp1 Bltp2
Bmf Bmp2k Bmp8a Bmpr1a Bnip3l Bola3 Borcs6 Bpi Braf Brap Brca2 Brd1 Brd7 Bricd5 Brwd1 Bst2 Btbd1 Btbd10 Btbd17 Btbd19 Btbd8 Btg2 Bvht C030037D09Rik C130083M11Rik
C1galt1 C1galt1c1 C1qtnf3 C2cd5 C330022C24Rik C330024C12Rik C9orf72 Ca2 Ca8 Caap1 Cab39 Cables2 Cacfd1 Cacna1s Cacnb1 Cacng1 Cacul1 Cadm1 Calcoco1 Calm1 Calm2 Calm3 Calml4 Caly Camk2n2
Camkv Camsap1 Cap2 Capn1 Capn2 Capn7 Capns1 Capza1 Capza2 Card19 Carhsp1 Carns1 Casc3 Caskin2 Casp2 Casp3 Casq1 Casq2 Cast Castor2 Casz1 Catsper2 Cav3 Cavin3 Cbarp
Cbfb Cblb Cbr3 Cbx4 Cbx7 Cc2d1b Ccdc126 Ccdc134 Ccdc141 Ccdc162 Ccdc166 Ccdc187 Ccdc25 Ccdc50 Ccdc6 Ccdc88a Ccdc88c Ccdc9 Ccdc92 Ccdc9b Ccn4 Ccnc Ccnd3 Ccng2 Ccni
Ccnj Ccnl1 Ccnl2 Ccno Ccnt2 Ccpg1 Ccser2 Cct4 Cct7 Cd164 Cd2ap Cd47 Cd55 Cd81 Cd82 Cd9 Cdc14a Cdc16 Cdc25b Cdc34 Cdc42ep1 Cdc42ep3 Cdc42se1 Cdc42se2 Cdc7
Cdc73 Cdh13 Cdh15 Cdk11b Cdk13 Cdk15 Cdk2 Cdk20 Cdk2ap2 Cdk5 Cdk5r1 Cdk5r2 Cdk5rap1 Cdk7 Cdk8 Cdk9 Cdkl2 Cdkl5 Cdpf1 Cdsn Cebpa Cebpb Celf1 Cenpi Cenpu
Cenpw Cep295 Cep350 Cep63 Cep68 Cep70 Cep72 Cert1 Cfap20 Cfap52 Cfap58 Cfap97d1 Cfl1 Cggbp1 Cgnl1 Cgref1 Cgrrf1 Chac1 Chaserr Chchd1 Chchd10 Chchd3 Chd1l Chd3 Chd9
Chfr Chic2 Chmp4b Chn1 Chordc1 Chrd Chrna1 Chrnb1 Chrnd Chrne Chrng Chst11 Chst15 Chsy1 Chuk Ciapin1 Cib1 Cimap1c Cirbp Ciroz Cited2 Ckap2 Ckm Clcc1 Clcn3
Clcn4 Clcnka Clec2d Clic1 Clic4 Clmb Cln6 Clpsl2 Clptm1l Clstn3 Cltb Clu Clybl Cmas Cmbl Cmip Cmpk1 Cmpk2 Cmtm7 Cmtr2 Cnih3 Cnnm4 Cnst Cntn5 Cobl
Cobll1 Cog7 Coil Col12a1 Col16a1 Col5a3 Col7a1 Col8a1 Colgalt1 Commd5 Commd6 Commd7 Comp Copg2 Cops6 Coq10b Coq2 Coq4 Coq5 Coq8b Coq9 Coro2b Coro7 Cox15 Cox4i1
Cox5a Cox6a2 Cox7a2l Cox8b Coxfa4 Cpa1 Cpap Cpeb2 Cpeb3 Cped1 Cpq Cpsf6 Cradd Crat Crbn Creb3l1 Crebbp Creld2 Crip2 Crnde Crtc1 Crtc3 Cryab Cryl1 Crym
Csgalnact2 Csrp1 Cstf1 Cstf2 Ctbp1 Ctdsp2 Ctf1 Cth Cthrc1 Ctif Ctnna1 Ctnnb1 Ctrb1 Ctsd Ctsz Cuedc1 Cutc Cwc25 Cxcr4 Cxxc1 Cxxc5 Cyb5b Cygb Cyp1b1 Cyp46a1
Cyren Cystm1 Czib D030025P21Rik D030056L22Rik D16Ertd472e D17H6S53E D2hgdh D330023K18Rik D330041H03Rik D5Ertd579e Dact1 Dact3 Dag1 Dand5 Dazap1 Dbf4 Dbi Dbn1 Dbndd1 Dbndd2 Dbp Dcaf1 Dcaf13 Dcaf5
Dcaf6 Dclre1a Dclre1c Dcp1b Dcps Ddah1 Ddah2 Ddb1 Ddhd1 Ddi2 Ddit4 Ddost Ddr1 Ddx42 Ddx47 Ddx59 Deaf1 Dedd2 Def6 Defb25 Degs1 Dema1 Dennd10 Dennd1b Dennd2a
Dennd2b Dennd3 Dennd4b Dennd5a Dennd6a Denr Depdc7 Deptor Des Dffb Dgat1 Dgat2 Dgka Dhcr24 Dhodh Dhrs7 Dhx16 Dhx30 Dhx32 Dhx33 Diablo Diaph1 Diaph2 Dio1 Dip2b
Dipk2a Diras2 Dis3l Disp2 Dmac2l Dmp1 Dmpk Dmrt3 Dmtf1 Dmxl1 Dnaaf1 Dnaaf11 Dnaaf5 Dnaja2 Dnajb1 Dnajb12 Dnajb14 Dnajb5 Dnajc1 Dnajc12 Dnajc14 Dnajc16 Dnajc19 Dnajc5 Dnajc7
Dnal1 Dnal4 Dnase1l1 Dnase1l3 Dnlz Dnmbp Dnmt3a Dock6 Dock8 Dock9 Dok7 Dop1a Dop1b Dpcd Dph5 Dph7 Dpp3 Dpp9 Dpy19l3 Dpysl2 Drap1 Draxin Drc10 Drc12 Drg2
Dst Dstyk Dtna Duox2 Duoxa2 Dusp1 DUSP13 Dusp22 Dusp23 Dusp28 Dusp3 Dusp5 Dynll1 Dyrk1b Dyrk2 Dyrk3 Dysf E030011O05Rik E130317F20Rik E230016M11Rik E2f1 E2f2 E2f3 E2f5 E2f8
E530011L22Rik Ears2 Ece2 Ect2 Edem2 Edf1 Eef1a1 Eef2k Eepd1 Efnb2 Egln1 Egln3 Egr2 Ehd1 Ehd4 Ehmt1 Ehmt2 Eid1 Eif1ax Eif1b Eif2b4 Eif2d Eif3c Eif3e Eif3g
Eif3i Eif4a2 Eif4b Eif4ebp1 Eif4g2 Eif5b Elf1 Ell2 Elmo3 Elmod2 Elovl1 Elovl5 Elovl7 Emc8 Emc9 Eml1 Emp1 Enah Enc1 Endod1 Endog Enkur Eno3 Enpp4 Entpd4
Entr1 Eny2 Hlf Epb41l2 Epb41l4a Epc2 Epg5 Ephb2 Ephb3 Epor Erbb3 Ercc1 Ercc3 Ercc4 Eri3 Erich1 Erich6 Erlin2 Erln Ern1 Ero1a Erp29 Esco1 Esrra Esyt1
Etf1 Erf Etfrf1 Etohd2 Ets1 Etv4 Etv5 Etv6 Evi2a Evi2b Exoc3l Exoc4 Exoc5 Exoc6 Exosc7 Exosc8 Ext1 Eya3 Ezr F2 F3 F830045P16Rik F8a F930015N05Rik Fa2h Fabp5
Fadd Fads3 Faf1 Fahd1 Fahd2a Fam110a Fam111a Fam114a1 Fam117b Fam120c Fam131c Fam133b Fam13a Fam13b Fam162a Fam168a Fam168b Fam171a2 Fam171b Fam193a Fam193b Fam20a Fam20c Fam220a Fam221a
Fam222a Fam241a Fam3c Fam50a Fam53a Fam98a Fank1 Farp1 Farp2 Fars2 Fasn Fau Fbl Fblim1 Fbn1 Fbxl14 Fbxl15 Fbxl22 Fbxo17 Fbxo21 Fbxo22 Fbxo28 Fbxo45 Fcgr4 Fchsd2
Fdft1 Fdps Fdx2 Fem1c Ferry3 Fgd4 Fgf7 Fgf9 Fgfr3 Fhip1b Fhl1 Fhl3 Fignl1 Filip1 Fitm1 Fkbp2 Fkbp3 Flot1 Flrt3 Fmn1 Fmnl1 Fmnl3 Fn3k Fndc3a Fndc3b
Fndc5 Fntb Fos Fosl2 Foxf2 Foxj3 Foxm1 Foxn1 Foxn2 Foxo3 Foxo6 Foxred2 Foxs1 Fpgs Fra10ac1 Frk Frmd6 Frmpd1 Fubp3 Fundc2 Fut1 Fxr1 Fyn Fyttd1 Fzd1
Fzd3 Fzd9 G0s2 G2e3 G3bp1 Gaa Gab2 Gabpb1 Gabpb2 Gadd45a Gadd45b Gadd45g Gadd45gip1 Gak Gale Galk1 Galns Galnt11 Galnt18 Galnt2 Galnt6 Galr3 Gamt Gar1 Garin2
Gars1 Gas1 Gas2 Gata2 Gata3 Gatc Gatm Gca Gcn1 Gcnt4 Gdf11 Gdi1 Gdpd1 Get1 Gfi1 Gfra1 Gga2 Ggact Ggnbp2 Ggt7 Ghr Ghrl Gid4 Gigyf2 Gins1
Git1 Gja4 Glb1 Glcci1 Glis3 Glrb Glrx Glrx3 Glt28d2 Glt8d2 Gltp Glud1 Gm10007 Gm10390 Gm10432 Gm10510 Gm10516 Gm10549 Gm10790 Gm10804 Gm12669 Gm13031 Gm13293 Gm14092 Gm14137
Gm14635 Gm15941 Gm16023 Gm16677 Gm16998 Gm17455 Gm19303 Gm19510 Gm19705 Gm20735 Gm2093 Gm21057 Gm2a Gm3230 Gm3336 Gm4262 Gm4285 Gm4532 Gm4791 Gm4890 Gm5105 Gm527 Gm5464 Gm5547 Gm6644
Gm6994 Gm8179 Gm829 Gm8883 Gm973 Gm9767 Gmppb Gnai1 Gnat2 Gnb2 Gnb5 Gne Gng4 Gnl3 Gnpnat1 Golga4 Golga5 Golga7 Golph3l Got1 Got2 Gpam Gpatch8 Gpbp1 Gpcpd1
Gpd1l Gphr Gpi1 Gpr107 Gpr146 Gpr153 Gpr176 Gpr180 Gpr20 Gpr37l1 Gprasp3 Gprc5b Gpt2 Gpx7 Gramd1a Grb2 Grhl1 Grhl3 Grik5 Grin1 Grk4 Gsap Gsdmd Gsn Gspt1
Gss Gstm1 Gstm5 Gstp1 Gstp2 Gtf2e2 Gtpbp2 Gtpbp6 Gusb Gyg1 Gys1 Gzf1 H13 H2az2 H3f3b H4c14 H6pd Habp4 Hacd1 Hagh Hapln4 Hapstr1 Harbi1 Hcfc2 Hcn3
Hdac11 Heatr5a Hectd1 Hectd3 Hectd4 Hephl1 Herpud2 Hes6 Hexd Hexim1 Hey1 Hgfac Hibadh Hid1 Hif1a Higd1c Hinfp Hint3 Hip1r Hipk3 Hivep2 Hjv Hk1os Hmbox1 Hmga1
Hmga1b Hmgb1 Hmgcr Hmgn1 Hmgn2 Hmox1 Hnrnpdl Hnrnph3 Hnrnpl Hnrnpu Hoxa3 Hoxa7 Hoxc10 Hps1 Hrc Hrct1 Hs1bp3 Hs3st3a1 Hs3st3b1 Hsd11b2 Hsd17b10 Hsdl1 Hsf2 Hsf4 Hsp90ab1
Hspa12a Hspa4l Hspa8 Hspb1 Hspb2 Hspb3 Hspb7 Hspb8 Htr2b Htra1 Htra2 Hycc1 Dap Ibtk Id1 Idh2 Idh3a Ido1 Ier5l Ifi27 Ifitm3 Ifnar2 Ift22 Ift38 Igf1r
Igfbp6 Igfn1 Igsf11 Igsf3 Ikzf1 Il13ra1 Il17b Il1bos Il21r Il4ra Il6 Il6ra Ilkap Immt Impdh1 Inf2 Ing3 Inha Inka2 Inpp5e Inppl1 Insig1 Insl6 Insr Ints9
Ip6k3 Ipo13 Ipo4 Ipo9 Ipp Ippk Iqcb1 Iqcc Iqsec1 Irak1bp1 Irak2 Irak3 Irf1 Irf2bp1 Irf2bpl Irs1 Isca1 Iscu Isl1 Ist1 Itga4 Itga7 Itgb1 Itgb6 Itm2b
Itpkc Itprid2 Itsn2 Ivns1abp Jak2 Jam2 Jmjd1c Jmjd4 Jmjd8 Josd1 Jph1 Jph2 Jsrp1 Jtb Kank2 Kansl1l Kat14 Kat2b Kat6a Kat8 Katnbl1 Kbtbd12 Kcnh1 Kcnh2 Kcnip2
Kcnj11 Kcnj2 Kcnk13 Kcnk4 Kcnn4 Kctd21 Kctd6 Kctd7 Kdelr3 Kdm1a Kdm1b Kdm2a Kdm4b Kdm6b Keap1 Khdc4 Khnyn Kif13b Kif16b Kif19a Kif1a Kifc3 Kiz Klf10 Klf11
Klf13 Klf16 Klf4 Klf9 Klhdc8a Klhl20 Klhl21 Klhl31 Klhl40 Klhl41 Klhl8 Mafa Kmt2b Kmt2c Kmt2e Kpna1 Kpna3 Kpnb1 Kras Kremen2 Krt80 Krt9 Krtap1-3 Krtap1-4 Krtap1-5
Krtap10-33 Krtap10-34 Krtap16-1 Krtap4-1 Krtap4-25 Krtap4-26 Krtap4-7 Krtap5-1 Krtap9-21 Krtap9-3 Krtap9-5 L2hgdh Lactb2 Lama2 Lama5 Lamp1 Lamtor1 Lamtor2 Lancl1 Lap3 Large1 Larp4b Lats2 Layn Lbh
Lca5l Ldaf1 Ldb3 Ldlrad3 Ldlrad4 Lefty1 Letm1 Lfng Lgals1 Lgals12 Lgals4 Lgals6 LHFP Lig4 Lima1 Limk1 Limk2 Lins1 Lipt2 Lix1l Llph Lman2 Lmbr1l Lmbrd1 Lmcd1
Lmln Lmo4 Lmod1 Lmod2 Lmod3 Lmtk2 Lnpep Lnx2 LOC100503496 Lox Lpin1 Lpin2 Lpin3 Lratd1 Lrba Lrig2 Lrp6 Lrrc1 Lrrc10b Lrrc17 Lrrc20 Lrrc26 Lrrc30 Lrrc39 Lrrc47
Lrrc58 Lrrc73 Lrrc74b Lrrc8b Lrrc8c Lrrfip1 Lrrfip2 Lrrn1 Lsm14a Lsm2 Lsp1 Ltb4r2 Ltbp2 Ltbr LTO1 Lurap1l Lyar Lynx1 Lyrm4 Lyrm9 Lysmd3 Lzts2 Macf1 Macir Macrod1
Macrod2 Macroh2a1 Maea Maf Mafk Magi3 Malat1 Mamdc2 Mamstr Man1a Man1c1 Man2b2 Manba Manf Map1lc3b Map1s Map2k3 Map3k1 Map3k10 Map3k2 Map3k4 Map3k6 Map3k7cl Map3k9 Map4
Map4k5 Map6d1 Map7d1 Mapk6 Mapk7 Mapk8 Mapre1 Mapre3 MARC2 Marchf2 Marchf5 Marchf7 Marchf8 Mars2 Mastl Matn2 Mbd2 Mbd3 Mblac2 Lpcat4 Mbtps1 Mcam Mcm2 Mcoln1 Mcrip1
Mcrs1 Mctp1 Mdc1 Mdm2 Mecp2 Med17 Med21 Med27 Med9 Med9os Medag Mef2a Mef2c Megf10 Megf8 Meig1 Meox1 Mertk Met Metap1 Mettl14 Mettl21a Mettl22 Mettl26 Mettl9
Mfap1a Mfap1b Mfng Mfsd11 Mfsd2a Mgat4b Mgme1 Mical1 Mical2 Mid1ip1 Midn Mief1 Miga2 Milr1 Mindy1 Mink1 Mios Mir1224 Mir133a-1 Mir148a Mir1901 Mir190a Mir191 Mir1941 Mir1942
Mir1945 Mir1953 Mir1956 Mir1964 Mir1968 Mir1a-1hg Mir1a-2 Mir1b Mir206 Mir210 Mir22 Mir22hg Mir26a-1 Mir2861 Mir3087 Mir3089 Mir3097 Mir3107 Mir3109 Mir339 Mir3960 Mir3971 Mir425 Mir491 Mir5131
Mir574 Mir671 Mir688 Mir760 Mir761 Mir762 Mirlet7i Miso1 Mitd1 Mix23 Mks1 Mlh1 Mllt11 Mlycd Mmaa Mmd Mmp15 Mmp28 Mob2 Mob3c Mob4 Mon2 Morc4 Morf4l1 Morn5
Mospd1 Mpc2 Mpp4 Mprip Mrc2 Mrgpre Mri1 Mrln Mro Mrpl1 Mrpl15 Mrpl30 Mrpl34 Mrpl38 Mrpl42 Mrpl44 Mrpl45 Mrpl48 Mrpl52 Mrpl9 Mrps16 Mrps17 Mrps18a Mrps31 Mrps28
Mrps6 Ms4a10 Ms4a18 Msh6 Msln Msmo1 Mss51 Msto1 Mt2 Mterf4 Mtf1 Mtf2 Mtfmt Mtfr1l Mthfd2l Mtmr1 Mtmr10 Mtmr12 Mtmr4 Mtmr6 Mtnr1a Mtres1 Mtus1 Mus81 Musk
Mustn1 Myadm Myadml2 Mybpc1 Mybpc2 Mybph Myef2 Myh10 Myh3 Myh7b Myl12b Myl6b Myl9 Mylk2 Mylpf Mymk Mymx Myo10 Myo6 Myo9a Myocd Myod1 Myog Myom2 Myom3
Mypn Mysm1 N4bp2 Naa15 Naa16 Naa25 Naa30 Naa40 Naa50 Naa60 Nab1 Nab2 Nabp1 Naca Nampt Nanos1 Nap1l3 Napa Napb Napepld Narf Nars2 Nat9 Nbas Nbeal2
Nbn Ncam1 Ncbp2 Ncbp2as2 Ncdn Nceh1 Nckap1 Ncoa1 Ncoa5 Ndfip1 Ndfip2 Ndrg1 Ndst1 Ndst4 Ndufa8 Ndufab1 Ndufaf3 Ndufaf8 Ndufb6 Ndufs5 Ndufv2 Neat1 Nectin2 Nedd4l Nek7
Nemp1 Nemp2 Nes Neurl1a Nexn Nfat5 Nfatc2 Nfil3 Nfkb1 Nfkbil1 Nfx1 Nfyc Ngly1 Nherf1 Nhlrc1 Nhlrc2 Nhlrc4 Niban2 Nid2 Ninj1 Nipsnap2 Nit1 Nkain1 Nkain2 Nkiras1
Nlk Nln Nme1 Nmrk2 Nmt2 Nnt Nob1 Nod1 Nod2 Nol3 Myc Arc Nol4 Nol7 Nol9 Nomo1 Nop14 Notch1 Notch2 Npat Npepl1 Npepps Nptx1 Nptxr Nr2c1 Nr2f6 Nr4a2
Tec Sf1 Nrbf2 Nrbp1 Nrcam Nrep Nrm Nron Nrp2 Nrtn Nsfl1c Nsg2 Nsmaf Nsmce1 Nsmce4a Nsun4 Ntan1 Ntaq1 Ntn1 Ntn4 Nudcd1 Nudt15 Nudt16 Nudt18 Nudt19
Nudt3 Nudt4 Nudt8 Nudt9 Numbl Nup210 Nup54 Nup85 Nupr1 Nupr2 Nutf2 Nutf2-ps1 Nwd1 Nxn Obi1 Obsl1 Ocel1 Odad4 Odc1 Ogfod3 Ogn Ola1 Omp Optc Optn
Or12j3 Orai1 Orc5 Osbpl2 Osbpl3 Osbpl8 Osbpl9 Osgin2 Ost4 Ostm1 Otoa Otos Otud1 Otud3 Otud4 Oxr1 Oxsm Oxsr1 P2rx4 P2rx5 P2rx6 P2ry2 P3h4 Pabpn1 Pabpn1l
Pacrg Pacsin2 Padi4 Paics Pak2 Pak3 Pald1 Palm Pank2 Pag1 Paqr7 Pard3 Pard6b Parm1 Parp16 Parp4 Parp8 Patj Patl1 Paxip1 Pbld2 Pbrm1 Pbx3 Pbx4 Pbxip1
Pcbd2 Pcbp4 Pcdh7 Pcif1 Pclo Pcmt1 Pcmtd1 Pcolce Pcx Pcyox1 Pcyox1l Pde1a Pde1c Pde3b Pde7a Pde8a Pdgfa Pdgfb Pdgfc Pdia3 Pdia5 Pdk3 Pdk4 Pdlim2 Pdlim3
Pdlim4 Pdlim5 Pdp1 Pdpn Pdzrn3 Peds1 Pef1 Peg13 Peli2 Pepd Per3 Pet117 Pex14 Pfdn2 Pfkp Pgam2 Pgam5 Pgls Pgm2l1 Pgpep1l Pgrmc2 Pgs1 Phactr4 Phaf1 Phf1
Phf12 Phf20 Phf5a Phka1 Phlda1 Phldb3 Phospho1 Phyhd1 Pias1 Pias2 Pias3 Picalm Pick1 Pierce2 Piezo1 Pigm Pigq Pigt Pigz Pih1d2 Pik3cb Pik3r1 Pikfyve Pim1 Pim3
Pink1 Pinlyp Pip4k2a Pip4k2c Pip4p1 Pisd Pithd1 Pitpnb Pitpnm1 Pitx3 Pkdcc Pkia Pkm Pkn1 Pkn2 Pknox1 Pknox2 Pkp2 Pkp4 Pla2g15 Pla2g2e Pla2g4b Pla2r1 Plag1 Plagl2
Plcd1 Plcl1 Plcl2 Plcxd2 Pld1 Pld2 Pld6 Plekha1 Plekha2 Plekha3 Plekhb1 Plekhb2 Plekhf2 Plekhh2 Plin2 Plin4 Plin5 Plpp7 Plxna2 Plxna3 Plxnb1 Plxnb3 Pmpca Pnma8b Pnpla8
Pnrc2 Podxl Pofut1 Pold4 Polg Polg2 Poli Poll Polm Polr1d Polr1h Polr1has Polr2l Polr3g Pon2 Pop4 Popdc2 Pou2af3 Pou4f1 Ppard Ppargc1a Ppat Ppfia4 Ppfibp1 Ppib
Ppif Ppil4 Ppm1a Ppm1f Ppp1r12b Ppp1r13b Ppp1r14b Ppp1r14d Ppp1r18 Ppp1r9b Ppp2cb Ppp2r3a Ppp2r3c Ppp2r5b Ppp3ca Ppp3cc Ppp3r1 Ppp4r1l-ps Ppp4r2 Ppp4r3a Ppp6r1 Prag1 Prc1 Prcp Prdm1
Prdx3 Prelid3a Prep Prickle1 Primpol Prkaa2 Prkab2 Prkaca Prkag3 Prkar1a Prkar2b Prkcb Prkcd Pkd1 Prkdc Prkn Prmt1 Prmt3 Prmt6 Prob1 Prodh Prorp Proser1 Prpf19 Prpf39
Prpf40b Prpf8 Prpsap1 Prr5 Prrc1 Prrt4 Prss23 Prss33 Psat1 Psen2 Psip1 Psmd11 Psmd3 Psmd4 Psmd6 Psmg4 Pspn Pstpip1 Pstpip2 Ptbp1 Pten Ptgds Ptgfrn Ptgir Ptgr2
Ptgr3 Ptk2 Ptk7 Ptn Ptov1 Ptp4a2 Ptpa Ptpn21 Ptpn23 Ptpn3 Ptpn4 Ptpn6 Pts Pttg1ip Pum1 Pum2 Pura Purb Pvalb Pwwp3a Pxdn Pxk Pmp22 Pxn Pycard
Pycr1 Pycr3 Pygm Qki Qpct Qpctl R3hdm1 Rab10 Rab10os Rab11a Rab11fip1 Rab11fip5 Rab22a Rab2b Rab31 Rab3d Rab3ip Rab44 Rab5b Rab6a Rabgef1 Rabggta Rabggtb Rabl2 Rac3
Rad50 Rad51ap1 Rai1 Ralb Ranbp1 Ranbp2 Ranbp6 Rap2b Rapgef3 Raph1 Rapsn Rasgef1a Rasgef1b Rassf3 Rassf7 Rb1 Rb1cc1 Rbm20 Rbm24 Rbm34 Rbm38 Rbm39 Rbm3os Rbm45 Rbm4b
Rbm6 Rcan1 Rcan3 Rcc2 Rccd1 Rcn2 Rdh10 Reep2 Rela Rem1 Repin1 Rev1 Rex1bd Rexo2 Rfc4 Rffl Rfk Rfx7 Rfxap Rgma Rgs14 Rgs2 Rhbdd1 Rheb Rhno1
Rhobtb1 Rhobtb2 Rhod Rhoj Rhou Ric1 Ric8a Rimbp3 Rin1 Ring1 Riok2 Riok3 Ripor1 Ripor2 Rmc1 Rmi2 Rmnd1 Rmrp Rn45s Rnd2 Rnf11 Rnf121 Rnf13 Rnf138 Rnf139
Rnf14 Rnf141 Zfp36 Rnf185 Rnf187 Rnf19a Rnf214 Rnf216 Rnf217 Rnf227 Rnf6 Rnf7 Rnf8 Rnpep Rnps1 Rnu11 Ro60 Rock2 Rogdi Rp9 Rpa1 Rpe Rpl14 Rpl35 Rpl36 Rprd2
Rps10 Rps18 Rps19 Rps20 Rps6ka2 Rps6kb1 Rps6kb2 Rpusd2 Rpusd4 Rragc Rragd Rrp15 Rsad2 Rsf1 Rtca Rtkn Rubcn Rufy1 Rufy2 Rundc3a Runx1 Rxrg Rxylt1 Ryr1 Ryr3
S100a2 Cabp1 Samd4 Samd8 Samtor Sanbr Sar1b Sart3 Sbk2 Sbk3 Sbno1 Sc5d Scaf8 Scamp2 Scarb2 Sccpdh Scg5 Scgb1c1 Scimp Scn1b Scn5a Scrib Scrn1 Scrt1 Sct
Scx Scyl3 Sdc4 Sde2 Sdf2l1 Sec14l1 Sec14l2 Sec16b Sec24a Sec24d Sec31a Sec61a2 Seh1l Selenon Sema3c Sema3d Sema4c Sema4d Sema6a Sema6b Sema6d Senp7 Sepsecs Septin7 Serbp1
Serf1 Serinc2 Serpina6 Serpinb1a Serpinb9 Serpine1 Serpinf1 Sertad4 Sestd1 Setd1a Wbp4 Sf3a3 Sfr1 Sfswap Sft2d2 Sgcb Spp1 Sgpp1 Sgsm2 Sgsm3 Sh2b1 Sh2b3 Sh2d3c Sh2d4a Sh3bgr Sh3bgrl3
Sh3bp2 Sh3bp5 Sh3gl1 Sh3glb1 Sh3glb2 Shisa2 Shisa4 Shisa5 Shprh Siah1a Siah2 Siglec15 Sik1 Sike1 Sil1 Sir2l1 Skil Skor1 Slc12a2 Slc12a6 Slc12a7 Slc16a12 Slc17a4 Slc17a5 Slc1a5
Slc22a23 Slc23a2 Slc25a10 Slc25a16 Slc25a24 Slc25a28 Slc25a32 Slc25a33 Slc25a34 Slc25a39 Slc25a40 Slc27a3 Slc29a1 Slc2a4 Slc2a6 Slc30a1 Slc30a5 Slc30a9 Slc31a2 Slc35a2 Slc35a5 Slc35b4 Slc35d1 Slc35e2 Slc35g1
Slc37a2 Slc37a3 Slc38a12 Slc38a2 Slc38a9 Slc39a10 Slc39a13 Slc44a1 Slc48a1 Slc4a2 Slc4a3 Slc5a3 Slc68a1 Slc7a11 Slc7a1 Slc9a7 Slc9a9 Slco1a6 Slco3a1 Slf2 Sltm Smad1 Smap1 Smap2 Smarcc1
Smarcd3 Smg5 Smg6 Smg9 Smim11 Smim13 Smim14 Smim20 Smim5 Smim7 Smoc2 Smyd1 Smyd4 Snai1 Snai2 Snai3 Snap47 Snapc3 Snapin Snhg15 Snhg5 Snhg6 Snip1 Snn Snora2b
Snora31 Snora44 Snord45c Snord55 Snord83b Snrnp40 Snrpa Snrpd2 Snta1 Sntb1 Snx1 Snx10 Snx12 Snx24 Snx3 Snx30 Snx5 Snx8 Soat1 Sobp Socs1 Socs6 Sod1 Sort1 Sox11
Sox9 Spaar Spag5 Spag9 Sparc Spart Spast Spata1 Spata32 Spata6 Spdyaos Spen Spg11 Spg21 Spin1 Spink4 Spns2 Spop Spry2 Spry4 Spryd4 Spryd7 Spsb2 Sptan1 Spty2d1
Sqstm1 Add1 Srebf2 Srl Srp9 Srpk1 Srpk3 Srr Srrm2 Srsf2 Srsf4 Srsf6 Srsf9 Srxn1 Ssbp1 Ssbp2 Ssbp3 Ssbp4 Ssc5d Ssh1 Ssh2 Ssna1 Sspn Ssx2ip St3gal1
St6galnac4 St7l Stac3 Stard13 Stard3nl Stard5 Stat1 Stau1 Stc2 Stim2 Stk17b Stk25 Stk32c Stmn4 Stoml2 Ston1 Ston2 Strn Strn3 Stub1 Stx11 Stx12 Stx2 Stx4a Stx7
Stx8 Stxbp5 Styx Styxl2 Sugp2 Sulf1 Sult2b1 Sun1 Sun2 Suox Supt5 Surf6 Susd3 Susd6 Syde2 Sync Syne3 Syngr1 Syngr2 Synj2 Synpo Synpo2l Synrg Sypl1 Sytl1
Tab1 Tac4 Tacc1 Tacc3 Tada3 Taf15 Taf3 Taf4 Taf5l Taf6l Taldo1 Tamm41 Tanc1 Tango2 Tarbp2 Tars3 Tas1r1 TAZ Tbc1d1 Tbc1d10b Tbc1d20 Tbc1d7 Tbc1d8 Tbk1 Tbl1xr1
Tbl2 Tbx15 Tceal7 Tcf12 Tcf25 Tcn2 Tedc1 Tef Telo2 Ten1 Tenm4 Tent4b Tent5c Tepsin Tet3 Tfap4 Tfb1m Tfb2m Tfeb Tfg Tfrc Tgfbr2 Tgfbrap1 Thap1 Thap11
Thap4 Thnsl1 Thop1 Thpo Thrap3 Thsd7a Tiam1 Tigar Tigd2 Tigd3 Timp2 Tiparp Tjap1 Tlcd1 Tle2 Tle4 Tle5 Tlk1 Tm2d3 Tmbim4 Tmc6 Tmc8 Tmcc1 Tmcc2 Tmcc3
Tmco6 Tmed4 Tmed9 Tmem106b Tmem109 Tmem116 Tmem117 Tmem119 Tmem120b Tmem123 Tmem126a Tmem126b Tmem129 Tmem131l Tmem132a Tmem135 Tmem147 Tmem150a Tmem164 Tmem165 Tmem167 Tmem168 Tmem170 Tmem170b Tmem175
Tmem182 Tmem191 Tmem200a Tmem221 Tmem234 Tmem250 Tmem260 Tmem37 Tmem38b Tmem39b Tmem42 Tmem80 Tmem87b Tmem9 Tmem9b Tmod1 Tmod3 Tmppe Tmtc4 Tmub1 Tmx4 Tnc Tnfrsf11b Tnfrsf1a Tnfsf15
Tnik Tnip1 Tnip2 Tnk2 Tnk2os Tnnc1 Tnnc2 Tnni1 Tnni2 Tnnt1 Tnnt2 Tnnt3 Tnpo1 Tns2 Tob2 Tomm20 Tonsl Top2b Top3b Top6bl Tor1aip1 Tor1aip2 Tor2a Tor3a Tox4
Tpcn1 Tpd52l1 Tph2 Tpi1 Tpm1 Tpm2 Tpm3 Tpm4 Tpmt Tppp3 Tpst2 Tpt1 Trabd Trafd1 Tram1 Trappc11 Trappc2l Trappc3 Trhde Triap1 Trib1 Trim16 Trim2 Trim25 Trim27
Trim28 Trim33 Trim37 Trim39 Trim41 Trim44 Trim47 Trim54 Trim55 Trim62 Trim63 Trim72 Trio Trip12 Triqk Trir Trit1 Trmt2a Trmt44 Trp53cor1 Trp53inp1 Trp53inp2 Trpc2 Trpm4 Trpv3
Trub1 Tsc22d4 Tsn Tspan12 Tspan17 Tspan18 Tspan3 Tspan32 Tspan33 Tspan4 Tspan5 Tspyl4 Tsr1 Ttk Ttc12 Ttc13 Ttc32 Ttc7 Ttc7b Ttc9 Ttf1 Ttll5 Ttll7 Ttn Ttpal
Ttyh2 Tuba1b Tuba1c Tuba4a Tuba8 Tubb2b Tubb4b Tubb6 Tubd1 Tulp4 Tusc1 Tut7 Twf1 Twsg1 Txlna Txlnb Txn2 Txndc11 Txndc12 Txndc15 Txndc5 Txndc9 Txnrd1 Tysnd1 Uaca
Uap1l1 Uba6 Ubap2 Ubc Ube2d1 Ube2d3 Ube2e2 Ube2e3 Ube2f Ube2g1 Ube2g2 Ube2j1 Ube2j2 Ube2v1 Ube2z Ube3a Ube3d Ubfd1 Ubiad1 Ubl3 Ubqln1 Ubqln4 Ubtd1 Ubtd2 Uchl4
Uchl5 Ucp2 Ufm1 Uggt1 Ugp2 Uhmk1 Unc119 Unc45b Upf1 Upp1 Uqcrfs1 Urod Uros Usb1 Usf1 Usf2 Uso1 Usp10 Usp12 Usp15 Usp20 Usp21 Usp28 Usp31 Usp4
Usp43 Usp53 Utp14b Utp23 Uts2r Vac14 Vamp1 Vamp4 Vangl2 Vapa Vars1 Vav2 Vbp1 Vcpip1 Vcpkmt Vezf1 Vgll3 Vkorc1 Vma21 Vps13c Vps18 Vps26c Vps33a Vps36 Vps37a
Vps37c Vps45 Vps51 Vps52 Vps9d1 Vsig10 Vsir Vwa1 Vwa2 Vwa8 Vwc2 Wapl Wasf1 Washc1 Wbp2 Wdfy3 Wdr12 Wdr13 Wdr18 Wdr26 Wdr41 Wdr43 Wdr47 Wdr53 Wdr7
Wdr76 Wdsub1 Wdtc1 Wfdc1 Wfs1 Whrn Wipi1 Wiz Wnt10a Wnt9a Wrnip1 Wtap Wwc2 Wwox Wwp1 Wwp2 Wwtr1 Xbp1 Xirp1 Xkr6 Xpa Xpnpep1 Xpnpep2 Xpnpep3 Xpo6
Xrcc1 Yaf2 Ybx3 Yif1b Yme1l1 Ypel2 Ypel3 Ypel4 Ypel5 Yrdc Ythdf1 Ythdf2 Ythdf3 Ywhab Ywhae Ywhah Zbed4 Zbp1 Zbtb1 Zbtb12 Zbtb18 Zbtb2 Zbtb25 Zbtb47 Zbtb48
Zbtb49 Zbtb9 Zc3h12a Zc3h12c Zc3h14 Zc3h3 Zc3h6 Zc3h7a Zc3hav1l Zcchc17 Zcchc24 Zcchc4 Zdhhc1 Zdhhc15 Zdhhc21 Zdhhc3 Zdhhc8 Zeb1os1 Zeb2os Zfand4 Zfand5 Zfas1 Zfat Zfhx2 Zfp106
Zfp148 Zfp219 Zfp251 Zfp276 Zfp28 Zfp280c Zfp282 Zfp292 Zfp3 Zfp319 Zfp326 Zfp354b Zfp367 Zfp395 Zfp397 Zfp398 Zfp451 Zfp457 Zfp472 Zfp474 Zfp51 Zfp516 Zfp54 Zfp553 Zfp568
Zfp592 Zfp593os Zfp598 Zfp605 Zfp607b Zfp655 Zfp667 Zfp706 Zfp707 Zfp746 Zfp759 Zfp862-ps Zfp869 Zfp882 Zfp938 Zfp948 Zfyve27 Zhx1 Zhx3 Zkscan16 Zmat3 Zmym2 Zmym4 Zmynd10 Znfx1
Zng1 Znhit2 Znhit6 Znrf2 Znrf3 Zranb3 Sp2 Zzz3

Set: MYOD1 myocyte mm9
